Transcription factor: Hmgn3 (high mobility group nucleosomal binding domain 3)
Species: Mus musculus
Database: TFLink, small-scale evidence

Targets (1):
- Slc2a2 (solute carrier family 2 (facilitated glucose transporter), member 2): inferred by curator [TRRUST]; PMID 29087512, 19651901
